# Red cells, Pituitary glands

Organism: Mus musculus
Source: singleCellBase
Tissue: Pituitary glands

Markers, PMID 30335147 (1):
- Hbb-bt (hemoglobin, beta adult t chain)

Subtypes: Red blood cells
Papers: Single-Cell RNA Sequencing Reveals Novel Markers of Male Pituitary Stem Cells and Hormone-Producing Cell Types
